iModulon: Fur iModulon
Species: Bacillus subtilis 168
Database: iModulonDB, dataset modulome
Regulator: Fur
Category: Homeostasis
Overlap with the known regulon: precision 95%, recall 62%
Method: independent component analysis of an RNA expression compendium
Expression variance explained: 1.73%

Member genes:
- ybbA (BSU_01600): enterobactin esterase [pubmed|28283524] [Function unknown]
- feuC (BSU_01610): [SW|ABC transporter ]for the siderophores Fe-enterobactin and Fe-bacillibactin (integral membrane protein) [Inorganic ion transport and metabolism]
- feuB (BSU_01620): [SW|ABC transporter ]for the siderophores Fe-enterobactin and Fe-bacillibactin (integral membrane protein) [Inorganic ion transport and metabolism]
- feuA (BSU_01630): [SW|ABC transporter] for the siderophores Fe-enterobactin and Fe-bacillibactin (binding protein) [pubmed|28283524] [Inorganic ion transport and metabolism]
- btr (BSU_01640): transcription activator ([SW|AraC family]) [Transcription]
- ycgT (BSU_03270): NADPH:ferredoxin oxidoreductase [Energy production and conversion]
- fpbN (BSU_03800): petrobactin  [SW|ABC transporter] (permease) [Inorganic ion transport and metabolism]
- fpbO (BSU_03810): petrobactin [SW|ABC transporter] (permease) [Inorganic ion transport and metabolism]
- fpbP (BSU_03820): petrobactin [SW|ABC transporter] (ATP-binding protein) [Inorganic ion transport and metabolism]
- fpbQ (BSU_03830): petrobactin [SW|ABC transporter]  (binding protein) [Inorganic ion transport and metabolism]
- fbpB (BSU_04530): [[protein|F899F1EE27E6D503BCC06BC52E3C7FD80B8EF725]]-regulated basic protein, acts as RNA chaperone for [[protein|CE542AE1A32CCD1ABB259E6159F7A37A8078E189]], response to iron limitation [Function unknown]
- fbpA (BSU_04536): regulator of iron homeostasis [Function unknown]
- hmoA (BSU_07150): heme monooxygenase [Function unknown]
- fecC (BSU_07520): iron/ citrate [SW|ABC transporter] (binding protein) [Inorganic ion transport and metabolism]
- yfiY (BSU_08440): [SW|ABC transporter] for the siderophore schizokinen and arthrobactin (binding protein) [Inorganic ion transport and metabolism]
- yfiZ (BSU_08450): [SW|ABC transporter] for the siderophore schizokinen and arthrobactin (permease) [Inorganic ion transport and metabolism]
- yfhA (BSU_08460): [SW|ABC transporter] for the siderophore schizokinen and arthrobactin (permease) [Inorganic ion transport and metabolism]
- yfhC (BSU_08480): unknown [Energy production and conversion]
- yhfQ (BSU_10330): iron/ citrate [SW|ABC transporter] (solute-binding protein) [Cell wall/membrane/envelope biogenesis]
- ykuN (BSU_14150): flavodoxin [Energy production and conversion]
- ykuO (BSU_14160): unknown [Function unknown]
- ykuP (BSU_14170): flavodoxin [Energy production and conversion]
- fbpC (BSU_22036): regulator of iron homeostasis
- ybdZ (BSU_31959): unknown [Function unknown]
- dhbF (BSU_31960): unknown
- dhbB (BSU_31970): isochorismatase [Secondary metabolite biosynthesis, transport, and catabolism]
- dhbE (BSU_31980): 2,3-dihydroxybenzoate-AMP ligase (enterobactin synthetase component E) [Secondary metabolite biosynthesis, transport, and catabolism]
- dhbC (BSU_31990): isochorismate synthase [Coenzyme transport and metabolism]
- dhbA (BSU_32000): 2,3-dihydro-2,3-dihydroxybenzoate dehydrogenase [Lipid transport and metabolism]
- besA (BSU_32010): ferri-bacillibactin esterase [Function unknown]
- yusU (BSU_32930): unknown [Function unknown]
- yusV (BSU_32940): [SW|ABC transporter] for the siderophores Fe-enterobactin, Fe-bacillibactin, schizokinen and arthrobactin  (ATPase) [Coenzyme transport and metabolism]
- fhuC (BSU_33290): hydroxamate siderophore [SW|ABC transporter ](ATP-binding protein) (ferrichrome und ferrioxamine)
- fhuG (BSU_33300): hydroxamate siderophore [SW|ABC transporter ](ferrichrome und ferrioxamine) (permease)
- fhuB (BSU_33310): hydroxamate siderophore [SW|ABC transporter  ](ferrichrome und ferrioxamine) (permease)
- fhuD (BSU_33320): hydroxamate siderophore [SW|ABC transporter ](only ferrichrome) (binding protein) [Inorganic ion transport and metabolism]
- efeB (BSU_38260): heme peroxidase in elemental iron uptake [Inorganic ion transport and metabolism]
- efeO (BSU_38270): elemental iron uptake system (binding protein) [Inorganic ion transport and metabolism]
- efeU (BSU_38280): elemental iron uptake system (permease) [Inorganic ion transport and metabolism]
- yxeB (BSU_39610): hydroxamate siderophore [SW|ABC transporter] [Inorganic ion transport and metabolism]
